MAPK11 (Homo sapiens): relations recorded in MSigDB transcription factor motif sets

MAPK11 has its expression controlled by LEF1; REST; RFX1.